APPL1
Homo sapiens, Harmonizome dataset Pathway Commons Protein-Protein Interactions

adaptor protein, phosphotyrosine interaction, PH domain and leucine zipper containing 1. The protein encoded by this gene has been shown to be involved in the regulation of cell proliferation, and in the crosstalk between the adiponectin signalling and insulin signalling pathways. The encoded protein binds many other proteins, including RAB5A, DCC, AKT2, PIK3CA, adiponectin receptors, and proteins of the NuRD/MeCP1 complex. This protein is found associated with endosomal membranes, but can be released by EGF and translocated to the nucleus. [provided by RefSeq, Jul 2008] (NCBI Entrez Gene Database, 26060)

Link: http://www.ncbi.nlm.nih.gov/gene/26060
Set type: interacting protein
Association: protein-protein associations from low-throughput or high-throughput protein-protein interaction data
Measurement: association by data aggregation

Genes (134):
- ACTL6A (actin like 6A)
- ACTN2 (actinin alpha 2)
- ADIPOR1 (adiponectin receptor 1)
- ADIPOR2 (adiponectin receptor 2)
- AGL (amylo-alpha-1,6-glucosidase and 4-alpha-glucanotransferase)
- AKT1 (AKT serine/threonine kinase 1)
- AKT2 (AKT serine/threonine kinase 2)
- ANKRD1 (ankyrin repeat domain 1)
- ANKRD11 (ankyrin repeat domain 11)
- ANKRD12 (ankyrin repeat domain 12)
- APPL2 (adaptor protein, phosphotyrosine interacting with PH domain and leucine zipper 2)
- AR (androgen receptor)
- ARID4B (AT-rich interaction domain 4B)
- ARID5B (AT-rich interaction domain 5B)
- ATP2A1 (ATPase sarcoplasmic/endoplasmic reticulum Ca2+ transporting 1)
- BCL11A (BCL11 transcription factor A)
- BCL11B (BCL11 transcription factor B)
- BIN1 (bridging integrator 1)
- BRMS1 (BRMS1 transcriptional repressor and anoikis regulator)
- C1QTNF9 (C1q and TNF related 9)
- CASP3 (caspase 3)
- CCT2 (chaperonin containing TCP1 subunit 2)
- CCT3 (chaperonin containing TCP1 subunit 3)
- CCT4 (chaperonin containing TCP1 subunit 4)
- CCT5 (chaperonin containing TCP1 subunit 5)
- CCT6A (chaperonin containing TCP1 subunit 6A)
- CCT7 (chaperonin containing TCP1 subunit 7)
- CCT8 (chaperonin containing TCP1 subunit 8)
- CDK2AP1 (cyclin dependent kinase 2 associated protein 1)
- CDYL (chromodomain Y like)
- CHD3 (chromodomain helicase DNA binding protein 3)
- CHD4 (chromodomain helicase DNA binding protein 4)
- CLUH (CLUH binding protein of NUMT mRNA)
- CMTM4 (CKLF like MARVEL transmembrane domain containing 4)
- CTNNB1 (catenin beta 1)
- CTTNBP2 (cortactin binding protein 2)
- DACT1 (dishevelled binding antagonist of beta catenin 1)
- DCC (DCC netrin 1 receptor)
- DNAJA1 (DnaJ heat shock protein family (Hsp40) member A1)
- DNM2 (dynamin 2)
- DNTTIP1 (deoxynucleotidyltransferase terminal interacting protein 1)
- DPYSL5 (dihydropyrimidinase like 5)
- DST (dystonin)
- DTNA (dystrobrevin alpha)
- DYSF (dysferlin)
- EEA1 (early endosome antigen 1)
- EGFR (epidermal growth factor receptor)
- ELAVL1 (ELAV like RNA binding protein 1)
- EMSY (EMSY transcriptional repressor, BRCA2 interacting)
- FSHR (follicle stimulating hormone receptor)
- GATAD2A (GATA zinc finger domain containing 2A)
- GATAD2B (GATA zinc finger domain containing 2B)
- GPC3 (glypican 3)
- GPS2 (G protein pathway suppressor 2)
- GSE1 (Gse1 coiled-coil protein)
- HDAC1 (histone deacetylase 1)
- HDAC2 (histone deacetylase 2)
- HDAC3 (histone deacetylase 3)
- HDAC5 (histone deacetylase 5)
- HDIP1 (HDAC and MIER1 interacting protein 1)
- HMG20A (high mobility group 20A)
- HMG20B (high mobility group 20B)
- HSPB1 (heat shock protein family B (small) member 1)
- IPO5 (importin 5)
- KDM1A (lysine demethylase 1A)
- KPNA1 (karyopherin subunit alpha 1)
- KXD1 (KxDL motif containing 1)
- LRP2 (LDL receptor related protein 2)
- LUC7L (LUC7 like)
- MAX (MYC associated transcriptional regulator X)
- MBD2 (methyl-CpG binding domain protein 2)
- MBD3 (methyl-CpG binding domain protein 3)
- MEF2C (myocyte enhancer factor 2C)
- MIDEAS (mitotic deacetylase associated SANT domain protein)
- MIER1 (MIER1 transcriptional regulator)
- MTA1 (metastasis associated 1)
- MTA2 (metastasis associated 1 family member 2)
- MTA3 (metastasis associated 1 family member 3)
- MYC (MYC proto-oncogene, bHLH transcription factor)
- MYCBP2 (MYC binding protein 2)
- MYH3 (myosin heavy chain 3)
- NARS1 (asparaginyl-tRNA synthetase 1)
- NCOR1 (nuclear receptor corepressor 1)
- NCOR2 (nuclear receptor corepressor 2)
- OCRL (OCRL inositol polyphosphate-5-phosphatase)
- PHB1 (prohibitin 1)
- PHF21A (PHD finger protein 21A)
- PIK3CA (phosphatidylinositol-4,5-bisphosphate 3-kinase catalytic subunit alpha)
- PIK3R1 (phosphoinositide-3-kinase regulatory subunit 1)
- PLEKHF2 (pleckstrin homology and FYVE domain containing 2)
- PPP2R2A (protein phosphatase 2 regulatory subunit Balpha)
- PRKACA (protein kinase cAMP-activated catalytic subunit alpha)
- RAB21 (RAB21, member RAS oncogene family)
- RAB22A (RAB22A, member RAS oncogene family)
- RAB5A (RAB5A, member RAS oncogene family)
- RABEP1 (rabaptin, RAB GTPase binding effector protein 1)
- RBBP4 (RB binding protein 4, chromatin remodeling factor)
- RBBP7 (RB binding protein 7, chromatin remodeling factor)
- RBSN (rabenosyn, RAB effector)
- RCOR1 (REST corepressor 1)
- RCOR2 (REST corepressor 2)
- RCOR3 (REST corepressor 3)
- RELCH (RAB11 binding and LisH domain, coiled-coil and HEAT repeat containing)
- RREB1 (ras responsive element binding protein 1)
- RUVBL2 (RuvB like AAA ATPase 2)
- RXRB (retinoid X receptor beta)
- SAP130 (Sin3A associated protein 130)
- SFN (stratifin)
- SIN3A (SIN3 transcription regulator family member A)
- SNRNP70 (small nuclear ribonucleoprotein U1 subunit 70)
- SPART (spartin)
- SRRM2 (serine/arginine repetitive matrix 2)
- SUDS3 (SIN3A corepressor complex component SDS3)
- SYNE2 (spectrin repeat containing nuclear envelope protein 2)
- TAF1 (TATA-box binding protein associated factor 1)
- TBL1X (transducin beta like 1 X-linked)
- TBL1XR1 (TBL1X/Y related 1)
- TCP1 (t-complex 1)
- TRAF2 (TNF receptor associated factor 2)
- TRAF6 (TNF receptor associated factor 6)
- TTC4 (tetratricopeptide repeat domain 4)
- TXNDC5 (thioredoxin domain containing 5)
- UBC (ubiquitin C)
- VCP (valosin containing protein)
- VPS35 (VPS35 retromer complex component)
- VPS45 (vacuolar protein sorting 45 homolog)
- YWHAB (tyrosine 3-monooxygenase/tryptophan 5-monooxygenase activation protein beta)
- YWHAE (tyrosine 3-monooxygenase/tryptophan 5-monooxygenase activation protein epsilon)
- YWHAG (tyrosine 3-monooxygenase/tryptophan 5-monooxygenase activation protein gamma)
- YWHAH (tyrosine 3-monooxygenase/tryptophan 5-monooxygenase activation protein eta)
- YWHAQ (tyrosine 3-monooxygenase/tryptophan 5-monooxygenase activation protein theta)
- YWHAZ (tyrosine 3-monooxygenase/tryptophan 5-monooxygenase activation protein zeta)
- ZMYM2 (zinc finger MYM-type containing 2)
- ZNF217 (zinc finger protein 217)
